GO0006342 chromatin silencing
Mus musculus, miEAA, miRWalk GO mature

microRNAs (11):
- mmu-miR-7b-5p
- mmu-mir-132
- mmu-miR-125b-5p
- mmu-miR-30e-5p
- mmu-miR-324-3p
- mmu-miR-223-3p
- mmu-miR-132-3p
- mmu-miR-149-5p
- mmu-miR-362-5p
- mmu-miR-136-5p
- mmu-miR-468-3p
